E2F4 (part 2 of 4)
Homo sapiens, Harmonizome dataset ENCODE Transcription Factor Targets

E2F transcription factor 4, p107/p130-binding. The protein encoded by this gene is a member of the E2F family of transcription factors. The E2F family plays a crucial role in the control of cell cycle and action of tumor suppressor proteins and is also a target of the transforming proteins of small DNA tumor viruses. The E2F proteins contain several evolutionally conserved domains found in most members of the family. These domains include a DNA binding domain, a dimerization domain which determines interaction with the differentiation regulated transcription factor proteins (DP), a transactivation domain enriched in acidic amino acids, and a tumor suppressor protein association domain which is embedded within the transactivation domain. This protein binds to all three of the tumor suppressor proteins pRB, p107 and p130, but with higher affinity to the last two. It plays an important role in the suppression of proliferation-associated genes, and its gene mutation and increased expression may be associated with human cancer. [provided by RefSeq, Jul 2008] (NCBI Entrez Gene Database, 1874)

Link: http://www.ncbi.nlm.nih.gov/gene/1874
Set type: transcription factor
Association: target gene-transcription factor associations by binding of transcription factor near transcription start site of gene
Measurement: transcription factor DNA-binding by ChIP-seq

Genes, continued:
RPS27, ASCL2, NUDT19, METTL15, MYOD1, MSH5, RIPK1, CYC1, ARHGEF2, PISD, GPAM, PYURF, MRM1, GNAQ, ACP2, PSMD9, MIR4713, PCDHGA12, CRYM, SLCO3A1, PIGK, LRRC56, H2AC2P, GAS2L1, OR4K15,
ACVR1, REV1, CAMK1D, FFAR2, IPO9, MRPS7, NOP58, RNF26, GPATCH8, PARP2, LOC440600, ASAH2B, SH3BP4, KLF7, ADSS1, MTARC1, FRS2, CENPM, AFF4, MPP4, IPO7, C1QC, CEP70, RIMS3, FAM86EP,
HIF1AN, PLXDC2, RPS5, MIR4710, HOOK2, CHMP4A, SH2D4A, CDC23, GASK1B, PITHD1, MYOM1, ACOT4, ALKBH6, EXD3, BLVRB, LOC399715, MIR17HG, EIF4G3, FBXO44, SLC1A1, LINC02875, METTL23, DSTYK, FLJ36777, PIK3IP1,
MIR1914, C9orf163, LOC100289230, SLC26A6, PAG1, OAF, BARX2, PSMG1, FDXACB1, PPARGC1B, CHD8, PLBD2, LZTS3, APBA1, RAB27B, MIR30C1, PUS10, HAS2, PTPRG, MTX3, PPP2R2D, SLC43A1, ATF7IP, RPS6KL1, PRORSD1P,
OR6K3, GPR19, CNOT6, ADGRF3, NUP155, IFT22, PTPRE, ATF6, S1PR5, SEC24B-AS1, FDFT1, ABCA11P, EXTL2, DCAF11, KDELR3, ASPH, KLF4, PTGES, HSPG2, FOXL1, AP1G2, ERI1, ACY3, GNG8, DBNL,
CEPT1, SETD5, NAV1, CBX3, MICU2, CRNDE, CDK5RAP2, EXO1, PEX16, RAD51, POGLUT2, GOT2, LYST, BTG3, ARIH2OS, LOC100129917, FHIP2B, CSNK1G1, LOC256880, C21orf58, BLOC1S5-TXNDC5, ATPSCKMT, PSMA6, PIR, IDUA,
FRMPD1, ESCO2, PIP5K1C, ANKRD37, DOCK8, EPS15, LETM1, BMAL1, FBXO33, SCAF8, RNF19B, NIPSNAP3A, LRTOMT, SERTAD1, HADHA, PCCA, MBD3, PSMD10, DHX16, OPN5, FZD1, ARV1, FSTL3, LOC100506497, ABHD4,
ATP6AP1, IL10RB, PIMREG, PYGL, CHTF8, EIF2AK3, ECT2, FGF9, SH3BGRL2, LOC100506746, CENPU, MCM3AP-AS1, PTPRR, SKAP2, ACTRT3, BARD1, LOC100132891, LRCH1, SFXN2, KLF2, RAB11FIP2, ALG6, AFDN-DT, MIR4734, ARHGEF11,
EAPP, CDCA7L, VPS35L, MBTPS1, SAYSD1, RALGPS2, MMP15, NIPA2, GDE1, PAN3-AS1, ECHDC2, SDHAP2, PRELID3B, DUSP28, MRPL32, MIR142, CHPT1, PLA2G6, PGM2, CDK5R1, HSPA13, FAP, CYP1B1, ATP5MJ, CIBAR1,
KLF12, ETAA1, CCSER1, INTS3, MIR1281, SNORD47, PRKX, CTPS1, GNA12, PLEKHA8P1, MPHOSPH10, NUDT18, G3BP1, LOC643542, NEDD8-MDP1, RBM45, GABPB1, RRP1, BIRC5, SNORD36B, RTN4IP1, PYCR3, MSTO2P, MIR4683, MIR7-3,
STUM, RNF185, NDUFS2, GHRLOS, CSRNP2, ATP5F1A, HSPBAP1, MCRS1, CAPS2, RER1, NEK1, MRPL45P2, ATXN7L1, PCBD2, ARF6, RRM1, SCD5, PLCG1, MIR4523, MKLN1, MIR4633, LINC01547, PRKCE, AFF1, RPL17-C18orf32,
RNF8, MST1P2, NDUFB5, GTF3C3, LSM1, OST4, MFN1, KCTD5, MDH1B, ERGIC3, NOL10, LTAP1, GTPBP10, LRP2, EIF3I, SLX9, KIF1B, ADO, SEC63, DHRS12, GRIK2, ACTG1, F5, MTO1, NTNG1,
RDM1, NCRUPAR, MARCKS, RIN2, RAP1GAP, ERCC3, SLC29A2, FREM2, SLC35A5, MAPKBP1, SF1, PCGF1, MTMR14, MIR4705, GPA33, FAM114A1, FEZ2, FLYWCH1, FAAH2, P2RX4, PTPN14, ANKRD13A, SLC38A6, PARP12, CENPQ,
PIAS1, LOC339529, CTDP1, LOC284632, KCTD21, COX7C, LEMD1, COPG2, MIRLET7D, MFSD12, CPNE3, DCAF4, SLC27A3, LOC220729, KIF23, ARMC12, MUM1, KLHL21, RAB43, DRAP1, HACD3, CDR2L, LAMP3, SNORD65, SAPCD2,
DNAJC27-AS1, CLBA1, ANKIB1, PPAN, GPR22, CCDC15, DZIP1L, NLK, AP4M1, HEBP2, KCNJ16, PNRC1, PRPF3, SLC66A3, FBF1, LAPTM4B, RRN3P3, PCDHGC3, GTF2H2C, PSMF1, ABHD8, IRF2BPL, COMMD10, FAM110C, CNOT4,
OTOP1, ATOSA, H2BC17, NHS, ZNF875, PRKCD, CDC42BPB, MRC2, BASP1, FANCI, MND1, KDM3A, DERL2, MIR103B2, AXL, ROMO1, MRTFB, PRKAB2, FLRT2, MIR31HG, OR52L1, ECSIT, RNF32, OGFOD3, FBXO8,
JADE1, RBMS2, PTS, POLG2, MIA2, RAB14, PLPP2, PHLDA3, MIR125B2, LOC286190, CCN1, AMDHD2, CLU, SLC9A9, LY6E, CAPN5, QRFPR, ENDOU, ATP6V1G2, CHST11, TRAPPC14, CPSF2, MEX3D, MRPL10, ATP5ME,
KBTBD7, SEMA3B, HEBP1, KIFC2, PRKCA, MIR3188, PACSIN3, BRME1, ACSL4, FAXDC2, OR2B11, MIR30A, C1QTNF2, PATL2, BET1L, RNFT2, CDC42EP4, ANKRD31, RHOC, RP9P, DAP, IFT140, CCDC88C, CYCS, CACNA1S,
IFT172, LACTB, PRDM10-DT, ITGA5, EEPD1, MIR548Z, NEK9, LOC100505666, CFL1P1, HCFC1, PCNA, EHD4, PRCD, CDCA8, ACTR10, GGACT, GLRX3, NF1, OR9Q1, LINGO2, GBP1, GRTP1, MGST1, DLL4, COMMD6,
GOLPH3L, ANKRD30BL, FRAS1, CMPK2, CADM4, SHB, RPL9, MRPL55, CCNB3, GJB2, PFKL, AKAP10, PHF14, FYTTD1, ANAPC13, FAM86DP, DLL1, DEPP1, GPR137, COX7A2, DHX15, ANKHD1, DAAM1, MYL6, AARSD1,
PRECSIT, SAR1A, ABI1, SEPSECS, MED25, PDK4, CCDC38, PCMTD2, RMND5B, ZBED8L, HEXA-AS1, PRPS2, IWS1, DNAJC2, OTUD5, LTO1, RAE1, OR2C3, CRYL1, SMAGP, AKAP7, SH2D4B, ARMCX6, MARCHF6, NUP160,
CTDSP1, SELENON, PLCL1, CIAO2A, RMI1, PRPF39, NDUFA9, FAM227B, PSMD14, C8orf48, KIF21B, LOC100288181, EXOSC6, EMSY, MIR4470, PPP3CB, SNORA81, LOC100507557, ANAPC16, CDC123, KIF13B, PDGFB, POC5, GTF3C2, DPF2,
PLEKHG1, B3GNT9, CFAP36, MYEF2, MED16, SDF2L1, OLR1, SNORD43, LOC100507346, ADAM18, MIR141, ABCF3, DVL3, CCDC28B, COX6A2, EMC6, CALM3, IKZF2, KIFAP3, NIBAN2, EPS8L2, DLAT, CXCL5, ATF1, GSTT1,
GNL2, BLOC1S1, C1orf116, KCNH1, CASTOR1, RNASEK-C17orf49, EGLN3, AP3S2, NUCB1, MROH6, MAP2K1, FUZ, ILF2, CERKL, HMGB3P1, DRC9, FIGN, AKR1E2, SLC44A1, KRTAP12-3, ORAI2, PCNX3, ATP6V0A2, AGO2, HARS1,
SLC25A30, MMP28, SNAR-I, SDR42E1, MIR2110, FLJ42351, KRTAP3-1, GLI3, SMIM8, CENPL, PYGO2, LBH, RACK1, NFRKB, CREB3L4, LPIN1, PLEKHG3, KIF9, PPAN-P2RY11, CKS2, CDKN3, PSMG4, C8orf76, KLHL28, DOCK11,
MED22, MAFG-AS1, CAMTA1, SNORD45C, GDPGP1, DNAJB12, RPA2, R3HDM1, PROB1, ADRB2, ARMC2, S100A16, MON2, QSOX1, SNORD75, ARF5, PPTC7, RTN4, RNF146, R3HCC1, DNAJC9, NEIL2, PSMD8, KSR2, SLC25A11,
C2orf69, INCA1, SLC35A2, CD2AP, MIR374C, FHIP1A, MPV17L2, LAMB1, MOAP1, IRF2BP2, ANKLE2, CNEP1R1, ERP29, SGSH, PRSS12, NMRK1, COL9A2, PLS1, SMARCA2, ATOH1, C18ORF21, FAT3, FAM86C2P, PNISR, PPOX,
PINX1, CHCHD6, PPP2R5C, BTBD8, RPS20, CDK9, FAM201A, ACADSB, SEC16B, FABP2, SLX4IP, FGFR3, PPIL1, RPL19, SDF4, FLAD1, AP2A1, SAMD15, COPS4, NUDT9, ADPRS, ADNP, UQCC4, BRWD1, VCF2,
PNP, HMGN1, NF2, SAMTOR, BAG4, HK1, CLIP2, ACO2, BEND3, NCLN, KIF18B, CTSL, AIFM2, NQO2, RABL2A, RNF166, RIPOR2, SLC39A1, LINC00426, LRP11, TRMO, LOC100268168, LINC00652, DUSP12, PIK3CA,
KCTD13, FOXO4, RNF5, PLD5, SCARNA16, ATF2, MTSS2, COA7, RPS6KB2, HSD11B1, B3GLCT, ARL6IP5, PLOD3, PRKAA2, SMC6, GBP5, KCNE2, KEAP1, LINC00313, CANT1, NR1D2, ANKRD19P, GALT, SNORD46, FBXO22,
MRPS33, PSIP1, CLDN7, IFIT1, NKX3-1, IL4I1, GPX4, PLD1, NEURL1, TEDC2, NUFIP2, RAF1, ABRAXAS2, PELI1, CRLS1, IKZF5, LEAP2, ARHGAP17, MAPK4, ICA1, CCNQ, DEDD2, RNPS1, LY9, FBXO47,
ACVR2A, NMI, DAD1, HSP90AA1, PUS7L, MGP, ID1, HOXA10-HOXA9, KMO, PPP1R7, CBLL1, PYY2, KIF15, SLC27A6, JRKL, LOC643339, PROCR, SCX, EVA1C, MAGI1, SNORA48, EPM2AIP1, PMM1, SNU13, RPS25,
HCAR2, PRDM4, RAB4B-EGLN2, RAB5B, CCDC9, CPEB3, PILRB, MIR575, KIF6, NCR3LG1, ORC1, ATP6V1F, DTWD2, SAP30L, CRYBA2, SAXO2, MCAM, RPS4X, EPRS1, D2HGDH, HNRNPK, RILPL1, KLRF2, CLPTM1, NDUFS3,
CXCR4, HPN, QRSL1, RTL8B, DPF1, MRPL45, RFT1, SIK2, SNORD19, CBX7, PRMT5, MCRIP1, LOC339593, LPAR2, PES1, SDHC, MCFD2, FAM241B, IFNGR1, MIR3199-1, ENOPH1, LARGE1, FAM117B, GRAMD1A, CD82,
CCT6B, PSMD6, BABAM1, FBH1, RORC, PRRC1, KLLN, SLMAP, PLAA, BKGD, H2AC6, H2BC9, IL4, ANKHD1-EIF4EBP3, BMS1, NPM1, RGS19, AGAP1, RMND1, PEMT, MTREX, SLC12A8, LOC285626, CCDC121, RIN1,
PELI3, ERBB3, CDC7, DHFR2, RELL2, ESF1, LOC339803, DCBLD2, PEF1, ISY1, H2AX, FLJ13224, ATG16L1, MNS1, SEC24C, RIOK2, MALL, MYL12B, KRTAP7-1, SMAP2, PMAIP1, MTRNR2L1, PSMA5, RPRM, PIEZO1,
KRT6A, CDK11B, AFG3L1P, RFK, NCK1, ITGA6, CSE1L, PRR16, DHPS, NUBPL, S1PR3, FGFR1OP2, LDHB, ACTA2, SNORA14A, CHCHD10, ETNK1, EPGN, LOC100131564, CD99L2, POU3F1, PRKAG1, PDK3, MAMSTR, SNHG32,
BMPR1A, MBD1, EPM2A, HAVCR1, GNMT, PCGF5, CCDC126, SDCBP2, PMM2, DNAJB5, HADH, HMGA2, LOC100506071, LOC100130880, RPUSD2, CSTF2, AHNAK, NT5DC1, MAML2, NUDT16, MTMR6, SMIM3, DSE, MGST3, LGALS8-AS1,
MNAT1, RPLP0P2, LOC100499484, HRCT1, ALG9, POPDC1, PPT1, FGD4, SMARCC1, RWDD4, COX5B, RPS6KA1, REM1, DDAH2, GLRX5, ARL2BP, ENO1-AS1, HAUS5, PGBD4, LOC93622, NDUFV1, PCDH20, KRTAP5-5, HGSNAT, RARA,
GAN, MARK3, GHITM, MIR942, NACA, RSRC1, SNORD58C, C2orf81, LINC00466, GYPC, AAMDC, GLRA1, KLF3, MIR3974, RHBDD2, GLRB, AP3B1, SH2B2, NCOA2, JADE3, JHY, EOLA1, CCDC110, MMUT, RPS8,
NIM1K, ARSJ, SLC25A45, ENTREP1, PRDX4, MIR16-2, MIF4GD, MLXIPL, GRIN2A, CA5B, MAMDC2, LSM12, DDOST, KCNG3, PMPCB, CSTPP1, MOSMO, BTG1, PHLDB1, LIPC, DUSP22, KCNJ6, DSTN, LINC00051, MSANTD2,
DMAC2, IL17D, CWC22, NDUFA13, CMBL, MYO15B, ATXN2, CHST7, POLR2K, GTF2F2, EGR3, KDM8, MIR100HG, DLG2, EPHX2, GATM, AGFG1, CHTOP, CD2BP2, SLC39A6, EFHC1, RAB3GAP1, NPAS4, LAMTOR4, GPR161,
CBLB, CIDECP1, IL4R, PM20D2, CCND2, NUBP1, MIR4781, CD46, DCTD, DRG1, ANKRD13B, MIER2, MAP3K13, CD151, ARPC1A, LYSMD4, LOC100133315, DTNBP1, OSCP1, TSLIG2, PHKB, ATPAF1, NOTCH2, MIR3976, FKBP3,
PTAR1, ABHD17A, SLC35E3, CISH, KIF16B, LRBA, MGC16275, MOB1A, SACK1E, MEIOB, PLD3, DHRS13, PARD3, DHX29, NIT1, IDH3A, GLYCTK, CCDC71, CPSF6, PAK1IP1, PCGF2, C1orf122, FANCL, SLC66A1, MINDY1,
EPB41L2, HINT2, H2AC8, CYB5R1, PDCD2L, JAG1, MBIP, ETV2, LOC728084, MGC27382, PDE5A, KLHL5, CNOT8, SLC25A3, CRTC1, BCL2L1, RASA3, NDUFAF5, RASSF3, PIN4, PRRG1, MSH6, EIF3B, NOL8, MYO1G,
SLC45A3, LOC100289495, C4orf36, RPSA, CLUHP3, RAB17, PLSCR4, BECN1, NOLC1, KCNK1, PSAPL1, CALHM3, LRPAP1, PEX11B, ARSK, FAM185A, EIF5, MTMR4, PMS2P4, GATB, KLF5, LSM6, RTTN, TMEM267, SLC4A1,
C16orf95, HLA-A, SNORD57, PRR5L, KRAS, SCHIP1, CAMKK2, PLCXD2, ACO1, RRAS, SLFN5, PRUNE1, HAUS7, PAPSS2, GZF1, EDA, MPP2, MKNK1, HACD2, LOC100505549, LOX, SEL1L, METTL14, LRRC8B, PPP1R27,
FNBP1L, TEDC1, FAS, KHDRBS1, H3C1, ADCK5, FANCC, KMT2A, SLC35D2, DGKH, BSDC1, INO80, EFCAB6, GOLGA8A, TSPOAP1, KLF8, RASAL1, FBXL12, SLC16A9, COX15, CHMP4B, GFM1, RAD1, CANX, DSC2,
NECTIN2, RNU6ATAC, CRCP, APOLD1, DOCK10, DNAAF9, HNRNPUL2-BSCL2, ICAM4, SNORD76, OSTC, FNTB, ATP1B2, IFIT3, AZIN1, SMC3, RECQL5, CCNT1, INSRR, NTNG2, LAMTOR5, ECE2, OSR2, SNHG10, ARHGEF40, PPIG,
C1orf35, RBM25, CCT8, BAP1, KLF15, CAMK1, DPM3, SMARCA1, AMIGO1, POU3F2, FZD7, PIM2, CIDEB, KCNMB4, FAM86FP, MIR671, KIF2C, NBPF15, GRAMD2A, MAN1B1, SLC4A4, HYI, ATOH8, ANKRD17, OSBPL7,
ANG, RANBP1, SNCA, CXXC4, RPPH1, AASS, MIR3678, DNAJA1, IFI27, ADAM10, RAB19, RTCB, ITGA2, CASP4, CCN2, BACC1, DMRT2, GCG, DDX10, ARPC1B, HSPB9, LLPH, GANC, LOC100130950, ADARB2,
MED12, DNAJC22, IFI27L1, LRRC14, ACTR1A, AQR, MIR1306, EXOC1, CDC34, CIART, MXRA8, OSBPL1A, JAK1, ETF1, PDE7A, RNF170, MPRIP, POLB, PPP4R1, LETM2, MIR148A, NECTIN3, PEX10, NANS, ATP8A1,
RPTOR, NDUFA11, LOC100506023, MIR4796, CCDC167, KIF26B, CACNB3, SLC20A1, PUF60, PWP2, MYO10, EID2, PER3, ABHD14B, NCKAP5L, MTR, PDK1, MRE11, ASXL1, CDC16, NR2C1, KCNC3, SCRT2, ASB15, CXCL16,
PSENEN, FAM167A, DCAF12, NCAM1, MAP3K4, ODF2, LYG2, MIR19B1, KPNA2, RGMA, RBM19, NHERF1, BAG6, ARMCX5, COXFA4, EIF3H, SLC18B1, HYKK, CSNK1G3, ADK, NBPF1, EIF2B1, LOC286238, SLC17A9, ARPC4,
METTL8, MIR182, DNASE2, IL3RA, SGPP1, RESF1, RGS5, MRPS16, MKI67, SMARCE1, ZFTRAF1, NDUFA8, SF3B6, CAMKK1, CTNNA1, RCL1, KIAA0319, FSD1L, CHCHD4, NCAPD2, BASP1-AS1, SEC24D, PNPO, EREG, KDM4D,
C9orf78, EXOC3, DUSP16, INPP4B, IP6K2, KIF26A, PPP1R13B, RACGAP1, GPATCH11, CRLF3, CNTD1, ADGB, SLC35B2, ARIH2, MFHAS1, MACROD1, INPP5F, C2orf15, LOC642852, ANXA11, RYBP, LONRF2, PLEKHA8, INPP5J, ABCB9,
EGR1, PHLDA1, FMO2, SFMBT2, MIRLET7A2, ARHGEF12, CTC1, FBXO7, FMC1, DCPH1, TMEM266, AMACR, GABRE, HNRNPC, DNAH3, LYRM7, HSDL1, SCARNA17, RTN3, MIR4282, EHHADH, EPHA7, FAM234A, CSTF1, BMP6,
DEMA1, PSTK, CPEB1, DARS2, GRAMD4, DYNC2H1, MIR4482, ALDH16A1, FTX, LIMK1, C4orf46, PRR19, RPGR, RAPH1, FOXA2, CNTFR, ACTC1, PDLIM5, SDCBP, LIPT2, ACVR2B, MYH10, LOC391322, SEC14L1, PTRH1,
FLJ33534, BSG, MYO5C, PHLDA2, MED21, NUDCD3, SNORD15A, POLR3B, GNPNAT1, KIF27, RHEBL1, PXDN, GUSBP11, FLRT3, PDIA3, RRP7A, HIPK3, BFAR, SELENOF, P4HB, BDKRB2, MED19, RPS17, GMEB1, BICDL1,
PCDHGA10, MOB3A, GET4, KCNK2, PLEKHF1, CCDC40, CDC42SE2, GPR183, CEP162, GDAP2, CCDC97, SMARCD1, AFTPH, LIN7A, AGA, ESRP1, FOXF2, PAQR9, CTDSP2, LOC646903, RFX6, FGF7, ATP6AP2, LRRC10B, PIAS4,
AGPAT2, DSG3, PAFAH1B2, SNAPIN, PBLD, MAST3, AGAP3, RUSC1-AS1, MIR185, HIGD1A, RETREG3, SNORD44, DOK4, MTTP, PHF19, MIR4449, OSBP2, CFAP206, ERFE, NEK3, EIF4EBP2, MME, RRN3, MT2A, RSPH4A,
RAB1A, CDK11A, LRIG3, CERS6, GPT2, BIRC2, ARID3B, HS6ST1, BPGM, MALSU1, ARHGAP31, RBM11, LRP1, CCNT2, FAM3A, SERPINB5, DR1, HAUS2, H2BC21, MIR7-3HG, DVL2, DNAJC7, B9D2, MACF1, FBXW2,
SARM1, LTA4H, DPAGT1, ACER2, LOC440700, MIR2276, MCIDAS, PRMT6, SLC35A3, H2AC4, FAM220A, ACAA2, CEP19, GLO1, PML, LOC100288846, FLCN, SLC39A14, PRPF19, KIF3A, GOSR1, MIR3191, SLC35A4, C3orf18, MISO1,
PDCD7, LOC100287015, MIR760, OSBPL5, SMPD1, CDKN2B-AS1, IGSF8, HDAC10, SLTM, SEZ6L2, AFAP1, SHISA9, ASB5, IL1A, SEPT5-GP1BB, RBCK1, LRRC45, CYP1A2, CRAT, PARP6, GEMIN8, NUCB2, RAB11A, NOSIP, POFUT4,
MIR22HG, CLUH, CUTA, RIMKLA, INTS15, FECH, PJA2, CDON, NFIC, OLA1, ACY1, FCGR2A, PRKCSH, MYCT1, PGLS, PRSS22, SEMA3G, DAPK1, H2BC13, RBM5, RPL21P28, CEP57, RNF122, COQ9, MRPS26,
CFL1, CFAP263, G2E3, KLHL20, HSDL2, COX14, PGCKA1, EEF1AKMT2, MMADHC, PPP1R18, HEY1, IQSEC3, ZNG1E, ANKRD34A, CPA4, DDR2, MDN1, OS9, MALT1, DTL, KRT78, MOSPD2, ARF1, MIR421, MIGA1,
RBL2, DCLK2, BZW2, RAD9A, PHRF1, ABCA7, RAB23, CTSE, APRG1, MLST8, GRK2, GATC, MIR644A, PRODH, EIF3G, ARL8B, PDE4DIP, CHST3, PSKH1, DDX23, RAD51AP2, ID3, MIR1307, AFG3L2, LRRC8D,
YJU2B, CSNK1D, C2orf76, KCNJ1, CEP131, E2F1, MAGED1, FASTKD3, RASIP1, CMKLR1, C4orf33, PFN2, ACP3, NELFCD, BACE1, MIR3666, SLC9A8, MIEN1, SLC25A40, ENO4, NKAPD1, CECR2, SLC6A15, NKIRAS1, SLC16A4,
MIR3652, ATP2A2, ABCA2, ASB13, PDCD1, FOXC2, HBBP1, MOCS2, CHMP1A, FXR1, ERCC1, CBX1, MAPKAPK2, ESPL1, SNORA40, LGALS3, PTOV1, KDELR2, IFITM3, MAPK9, ATP5MC1, KCMF1, LOC100506548, GNA11, PLEKHS1,
GALNT10, FOXL2, CENPP, CDHR4, LTBP3, C1orf220, KLHL8, ZNF22-AS1, MPLKIP, MAP1LC3C, NFU1, GTF3C6, NPAS2, HDAC4, CD63, LAMC1, CD300A, PRLR, MIR4674, RLIG1, MYO7A, NINJ1, CH25H, SNORD55, ALAD,
SCFD1, RASD1, FIBIN, DRD3, KLF10, MIR205, GFPT2, RAB21, LOC143188, NUDT21, APC, LYSMD3, SLC25A28, SMC2, LZTS2, MLLT10P1, METTL9, KIF25, LOC440173, NRG2, L3MBTL2, GRK6, LOC440434, LOC100630918, KIAA0825,
SNORD110, NRIP1, SENP3-EIF4A1, ELL, FOXN2, CFAP300, GNG5, PPP4R3A, CDKN1C, LOC729970, CYB5B, LINC01121, ABHD14A-ACY1, TIMM29, BIN3, DEPDC4, NT5C, SH3RF2, ATL1, SLC39A9, ELP3, MINDY2, MMD, EXOSC7, ACIN1,
PIK3CD-AS1, PPP2R5A, GGA2, DHRS4L1, PDF, KANK1, SLC25A24, RNF24, GLUD1, SLC16A2, CHTF18, GK, NME9, SGO2, NFKB1, GLRX2, TMEM268, CFAP47, SH3GLB1, CAGE1, SLC35E2A, CYP2J2, SF3B1, RASSF4, ARRB2,
LMNB1, SGMS1, AP2S1, EEF1DP3, RXFP4, APOM, PIEZO2, SNHG8, CMC4, MAFK, GPR39, CEP55, MIR3160-2, KLHL29, LAMTOR3, BROX, MIR1252, NTPCR, ROCK2, MIR423, SCEL, H4C5, FBXO36, CDKL5, GPR107,
CRB3, LMBR1, RIC8A, COL14A1, DRC12, APOOL, BFSP1, TOGARAM1, CCDC136, C1RL-AS1, MRPL15, RAB5A, FAM229B, MIR219A1, MIAT, KRTCAP3, NPNT, ACAA1, SLC30A1, PANK3, CSNK1G2, CATSPERG, MIR4795, ABCA17P, EDN2,
ROGDI, MIR146B, MIR4276, LOC284648, MUS81, NDST3, PGM3, CLCA1, MEX3A, CDK5RAP3, PDSS2, MSMO1, REEP3, SEL1L2, GPATCH2L, ARF3, FHOD3, FXN, NUF2, MIR3648-1, ANKRD9, RAB40B, LRRC59, MTSS1, DNM1,
KLHL11, GEMIN2, FAM156A, CDIPT, PDSS1, GPD1, PRSS8, PRR14L, C11orf68, ETV1, MSC, PKM, MAP3K14, HAGH, GID4, PRDX6, ATG3, COL13A1, ERBIN, NUP43, PGRMC1, ATP11B, OTULINL, SH3PXD2B, CEP44,
ACLY, SMIM10L2B, PIGW, DNTTIP2, RNF32-DT, DBNDD2, BAMBI, PCID2, PLA2R1, C3orf49, KDM1A, OVCA2, LRRC32, RIOK1, TENT5A, FRRS1, MPHOSPH9, FOXP1, ASF1B, KGD4, PCDHB14, DCAF13, IGSF11, RETREG2, POLR1G,
DYRK2, ERH, KCNJ2, ATOX1, FCHSD1, FICD, MRPS15, MTURN, ADAMTSL5, C6orf141, PICK1, ACAT1, AMOTL2, MIR550A1, CIRBP, PSMB9, SMDT1, RIOX2, N4BP1, MPZL1, ATXN7L2, ADAT3, MEOX1, SEMA4F, SIN3A,
FRMD6-AS1, CYBRD1, H3C2, SMS, CDC14B, POFUT1, MRPL12, FDX2, OGFR, PURB, GIGYF2, ICAM2, GOPC, COMMD7, MIR1292, CUL2, CD164, DSN1, ITGB3BP, LRP6, RDH5, DAZAP1, OXSM, MIX23, PNRC2,
NUP54, PTCD2, ATP11C, CPVL, ACCS, BDNF-AS, PARK7, SLC16A14, GSAP, MELTF, CREG2, PPP4R2, GOLGA7, ABCE1, PMVK, CHST2, PLXNA2, MARK2, DMKN, MIR4253, MCCC2, DARS1, CCNG1, GPAA1, NRAS,
FARP2, CDKN2D, LGMN, LINC02381, LRRC28, DHTKD1, PDCD6, CMAS, MOB2, BBOX1, NUTF2, CCDC124, SIGMAR1, MICAL3, FEN1, CAMK2D, LOC644656, IMMT, FBN2, LPCAT1, LRRC8A, NIPBL, SH2D6, PI4K2B, ALDH3A2,
PRMT9, DOCK1, NME2, ANKLE1, MIR3660, CHD6, HECTD3, ACVR1B, MNX1, GPHRA, IGSF9B, CCDC162P, GRHL3, SNORD113-6, MRPS23, HLA-E, DANCR, RSBN1, GCSH, MS4A2, EPHA6, ACYP2, EFTUD2, DDX54, RFC5,
LRRC75A, FDXR, SNORD80, RPAIN, GFOD1, P2RY1, LMBRD1, LOC728739, MYO1D, SNORD27, CITED1, ADIRF, NRM, CTR9, SAE1, DORIP1, LSM11, COPS3, NSA2, MSL3B, GRIPAP1, SHPK, PBK, PLAGL1, DNAJC17,
KNL1, PDCD2, BAIAP2L1, AJAP1, OSGEP, H2AC20, HDAC1, ARHGEF25, CFAP58, C19orf12, FSTL1, DNAJC1, CLIC4, HEATR6, S100PBP, PTRHD1, KRT34, PSMA2, LOC401052, ACTL10, SF3A1, NHLRC3, ABCB8, CHST15, MRPS12,
MC1R, EPHB3, LEMD2, SENP1, CMC2, RBM7, LEPROTL1, ID2, MAPRE1, CRK, POP4, RFX3, RPLP1, ALG11, SNHG1, FAM124A, RNF31, KCTD20, PRORP, LCORL, GALK2, ELP2, NDUFA5, SASH1, CYP1A1,
DGCR2, DENND2D, ANKMY1, BOC, PCIF1, ARID2, ARPP19, DNAAF19, RTF1, COQ8B, HCN2, SNHG6, ARHGAP30, PLPBP, SIAH2, PDHX, LAMB3, TENT5B, COX17, CDC6, FBXO45, FLJ25758, PPARD, AP3D1, GRWD1,
ANTXR2, ISOC1, ACSM3, MANBAL, NBEA, LAMTOR1, RAET1E, CDCA7, MFAP1, RAB5C, COL17A1, H4C6, GIPC1, HEXIM1, SIX4, INSL6, MDM4, LSM3, ADAMDEC1, RRP36, GPR155, PODXL, SKA2, CREBZF, CAPZA1,
DKK1, MIR3662, SNAI3, PYROXD1, AMPH, ORC5, MORN5, RECK, MDK, HRH1, ASL, FIGNL1, KAZALD1, AGPS, RPL3, CALR, MCAT, AIG1, LOC285627, NOXO1, DPH1, CPAP, ELF4, CHCHD3, ERICH1,
FAIM, GRM1, LIF, LINC00254, NKAIN2, CYLD, PCK2, MED14, SHISAL1, RPAP2, PCMTD1, PLPP6, OR51T1, SFN, PIGZ, DMRTA1, SLC25A42, CDRT15P3, GNA15, ATP6V1H, PSMC4, ADGRG6, PER2, EXOSC3, LEPR,
C11orf91, HDAC3, RAD21L1, CAMSAP1, SEL1L3, MYRF-AS1, PIK3C3, HOXC4, CCS, MVP, ETS1, CCL20, BORCS6, SLC33A2, SNORD24, HLA-G, RHOD, RBM10, C22orf46P, MBD4, RAB4A, HCN3, LOC100289561, ATOSB, MAB21L2,
MTFR1, CDV3, E2F2, EEF2, CLN8, PCDHAC2, SNORD2, ERG28, SF3B4, FKBP7, RUFY1, SLC25A23, MIR4666A, GNB1, KNSTRN, MARVELD1, FAM171A1, MIR1915, ASCC2, RAC2, CCT4, HMGB3, ANAPC2, PIN1, KRTAP4-6,
CWC27, FAM76A, PHTF1, MMP10, FAAP100, BLOC1S1-RDH5, RANBP3, OR4C3, ABTB3, ASPSCR1, PEX26, POMK, RFC4, SEC61G, LNX2, RAET1G, EFEMP2, AHDC1, HRH3, H4C1, HK2, PDCD6IP, DZANK1, FGD6, CCDC25,
APBB2, MIR658, FBXO48, BIRC6, B3GALT4, ANKRD49, HMX2, HJURP, RELCH, PLEKHO1, SMIM12, MRPS25, AXIN1, SCCPDH, S100A2, MRPL51, CASC2, CTNNBIP1, IFT27, CADM1, SLC2A12, NCF4, CYTOR, OLMALINC, SAP18,
FAM171B, RPL18A, CFAP70, OSBPL2, RPUSD1, LPCAT3, ATXN7L3, SERPINB1, BACE2, MIA3, IBTK, GBF1, ETV6, PPP1R16A, CHMP1B, MRPL4, SNORD12C, HTR7P1, PCSK4, C5orf24, CYP20A1, MTHFD1L, SLC6A7, PKP4, MFSD11,
LINC01011, LINC00293, NRXN3, MFSD2A, PLEKHA5, RBM27, EPHA2, KCNE5, LIN52, IMMP2L, GPR88, MBNL3, DYNLL2, ASAP2, NICN1, HES7, PSMD12, RUSF1, AGK, CYP21A2, ARVCF, RCOR3, KRT8, MC3R, KCNJ11,
RRS1, ATP5F1C, RBM12B-AS1, RABGAP1, CLASRP, PPIA, APOBEC3C, MPP1, RWDD2B, RAB8B, RFC3, SLC35E2B, ASCL4, MCM4, MIR3160-1, MRPL36, CCDC107, INAFM1, RPRD1B, SNORD70, FOXK2, RPL10, RBM23, PRKDC, GALNT3,
SEC61B, PIK3C2G, MEGF11, EZR, NT5DC2, RADX, NALCN, SLFN12, DMXL1, PURG, RAD21, CCNI2, ANAPC11, NCOA6, GNG12, DHX33, MAP1A, MIR613, COQ7, CBFB, CEP85, NLRP1, MTOR, PPFIBP1, MIR3928,
CNTLN, HDAC6, ATG12, AEN, SCARNA2, INTS6, NRBP2, PSAP, LINC00272, PLAC8L1, SETD7, HMGXB4, ARID4A, ATP9B, ARFGEF1, CCND3, CLPB, PDHA1, MRFAP1L1, LRRC41, MAGEE1, H2AZ2, ROBO1, CD99P1, ATP2C1,
GPR157, GUCD1, CYB5D2, LCMT1, RRP12, PRSS27, ECD, INTS7, CD300LB, MBNL2, MBTPS2, PI3, SLC12A6, GOLGA2, FBXO15, OTUD6B, GSN, MIR601, HUS1, RANBP2, ELOVL5, GSS, COPB2, H2BC14, DXO,
MRPS34, PON2, GLIS2, PDE3B, LY75, DNAAF2, IFI27L2, TLNRD1, FBXL8, SH3BP1, DCTPP1, CDC42EP3, IDH1, ADHFE1, ITM2C, ALDH1L2, DDX41, MRPS9, NUP107, RFFL, DAZL, MRFAP1, MIR1539, AVL9, HOXA5,
MRRF, MRPL30, DNAJC27, PTP4A1, CCNL2, RIGI, CCDC85A, SPINDOC, CD44, KRT19, INTS9, PPFIBP2, RBM43, OGT, SLC35G1, RSRC2, SHROOM1, NT5C2, ANKMY2, NDUFB3, NME3, KTN1-AS1, ANXA3, AQP6, DCAF5,
CDKAL1, RBFA, GCHFR, EFR3A, RHPN1, HSCB, NDUFV3, SGSM3, CEP170, MIS18BP1, PNPLA7, NAT14, MIR203B, PARP8, NT5C3A, CNOT6L, PHKA2, HSD17B7P2, DNAJA3, RTKN, RBBP4, PTPN6, C11orf65, ATRX, NAE1,
RBM39, FAM50B, RPLP0, CCNA2, OGFOD2, MIR4761, EVI5L, MIR548T, H2AC21, ARFGAP1, OR52N5, CDC25C, RASA2, POU2F1, PRDM8, E2F5, NCKAP1, NFXL1, LAMC2, APOH, PTGES3, PERP, NDOR1, JPH1, RANGAP1,
DESI1, LBR, MAFB, EMC2, SNORD35B, LLGL2, EOMES, PPP1R16B, DNPEP, PRND, SNORD105, BTG4, NUDT3, RPRD2, SLC25A35, FZD5, MIR190A, SNORD111B, CKS1B, C3orf38, CDKL4, DLEU1, NUMA1, NCDN, GAPDH,
SMUG1, CD109, MSLN, FAM111B, HIF1A-AS2, PPP4C, SACK1G, PIM3, PQBP1, POLR2G, G0S2, KTN1, CHIC2, AKIRIN1, DMBX1, DCAF7, GALNT2, RGP1, DDB2, ENAH, GPX8, FRMD5, FKBP14, NADSYN1, ATP7A,
FSCB, GXYLT1, ADAMTS17, FAM162A, ORC3, KHK, APOD, PECR, ERCC6L2-AS1, MBNL1, ELOVL3, HNRNPL, CIC, NR4A3, PTCH1, ANXA2, RAP2C, SART1, MYCBP, MIR340, PPP2R2C, ENTPD4, PTPRN, FGD1, MEX3B,
MIOS, GULP1, TMEM131L, CARD10, CLEC5A, RTL8A, CRELD1, MIR4540, ABCB10, CR1L, FBXO5, HOMEZ, LINC01465, PAWR, KLC2, FBN1, ORC2, NXT2, SEPTIN2, KRT18, GOLPH3, CNPY4, ANTXRL, AKAP9, PRIMPOL,
INHA, DDX17, SH3BP5L, GADD45A, PASK, SLC16A1, RPL31, MARCHF8, CPLANE1, EIF2S3, SLC71A1, HACD1, C12orf60, MSI2, PTAFR, ACAP3, AGPAT4, IGF2, FBXO3, LGALS8, GMEB2, CASP6, EEF1AKMT1, SELPLG, SNORD35A,
GADD45B, KPNA6, RNF7, ALKBH2, C11orf58, AXDND1, MCCC1, PRXL2B, NEK8, SEC61A2, NEK5, SLC11A2, SERHL, DIAPH1, MIR935, PDE7B, ERO1B, LHX1, SHLD2, RAET1L, NDP, RSPH6A, NDUFB4, NKX6-1, OR2T8
